Organism: Homo sapiens
Source: Harmonizome dataset Pathway Commons Protein-Protein Interactions
Set type: interacting protein
Association: protein-protein associations from low-throughput or high-throughput protein-protein interaction data
Measurement: association by data aggregation

Genes (2):
- UBC (ubiquitin C)
- B2M (beta-2-microglobulin)

Set: CD1E
CD1e molecule. This gene encodes a member of the CD1 family of transmembrane glycoproteins, which are structurally related to the major histocompatibility complex (MHC) proteins and form heterodimers with beta-2-microglobulin. The CD1 proteins mediate the presentation of primarily lipid and glycolipid antigens of self or microbial origin to T cells. The human genome contains five CD1 family genes organized in a cluster on chromosome 1. The CD1 family members are thought to differ in their cellular localization and specificity for particular lipid ligands. The protein encoded by this gene localizes within Golgi compartments, endosomes, and lysosomes, and is cleaved into a stable soluble form. The soluble form is required for the intracellular processing of some glycolipids into a form that can be presented by other CD1 family members. Many alternatively spliced transcript variants encoding different isoforms have been described. Additional transcript variants have been found; however, their biological validity has not been determined. [provided by RefSeq, Jun 2010] (NCBI Entrez Gene Database, 913)
Link: http://www.ncbi.nlm.nih.gov/gene/913
